Set: intermediate stratum of OB
Species: Mus musculus
Database: Enrichr library Allen Brain Atlas
Set type: genes expressed above or below the brain average in a brain structure
Resource: http://www.brain-map.org/

Up-regulated or higher (301):
Abca1, Abcd3, Abl2, Ablim3, Acvr2b, Adamts18, Adamts19, Adamts5, Adcy8, Adgrf4, Adhfe1, Agbl2, Agbl5, Akap13, Alk, Alx3, Ampd2, Ankdd1b, Ankrd23, Ankrd34c, Ankrd45, Ano4, Apol6, Apold1, Art1,
Arx, Bace2, Bard1, C11ORF96, C14ORF180, C15ORF27, Cacng5, Capn6, Carmil1, Cask, Casp2, Ccdc134, Ccin, Ccl11, Ccl24, Ccn2, Ccnl1, Ccr3, Cd300a, Cd79a, Cdcp1, Cdh4, Cdhr1, Cdhr5, Cdkn1a,
Cdkn1b, Ceacam1, Chd1, Chml, Chsy1, Cimap1c, Cldn5, Cldn7, Cln6, Ccr4, Cnpy1, Col24a1, Cpa6, Crisp2, Csdc2, Csn2, Ctbp2, Ctdsp1, CXORF23, CXORF66, Ahrr, Cyp20a1, CYP2J2, Dact1, Dcx,
Decr1, Dennd2b, Deptor, Derl3, Hrh2, Disp3, Dkk4, Dll1, Dlx2, Dlx6, Dmrtc2, Dock10, Dock7, Dpys, Egf, Ell3, Eomes, Eya3, Fabp7, Fam135a, Fam184a, Fam20c, Fbln2, Fbxl7, Fbxo30,
Fgf8, Filip1l, Fn1, Fosb, Foxf1, Frzb, Fstl5, Furin, Galnt4, Garin2, Gcnt1, Gdpd4, Gjd2, Gli3, Gnai3, Gng4, Gpr61, Gpsm1, Gstcd, Hbp1, Hey2, Heyl, Hmgxb4, Hoxa10, Hspb3,
Hycc1, Ift140, Igf1, Il1b, Il1rn, Inhba, Insyn2a, Ipo13, Islr, Itga6, Itgam, Kank3, Kcnb2, Kctd21, Kifc3, Kitl, Klhl5, Krt14, Lama3, Lancl3, Lcat, Lgr4, Lgr5, Lgr6, LHFP,
Lhfpl3, Lix1, Lonrf3, Lrch2, Lrp4, Lrp8, Lrrc1, Lrrc55, Ltbp2, Ly86, Map3k1, Med11, Mitf, Mmd2, Mmp25, Mpeg1, Mrgprg, Mtor, Nav1, Nipbl, Nlrp9b, Nmb, Npffr2, Nphp1, Npr1,
Ntn4, Nudt16, Odam, Omp, Opn1mw, Or10p1, Or10w1, Osr2, Otop2, P2rx3, Pacsin2, Patl1, Pax6, Pbx3, Pcbp3, Pcdh18, Pcdhb5, Pcdhga10, Pcdhga9, Pde1c, Pfkfb2, Phf2, Phf6, Pitpnm3, Pkn2,
Pknox1, Plekha2, Plxna3, Pnrc2, Ppfibp1, Ppm1j, Ppp3cc, Prdm14, Prim1, Prkg2, Prokr2, Prss36, Prss45, Prune2, Ptpro, Rac2, Rasa2, Rasa4, Raver2, Retn, Rgr, Rhobtb3, Rnf183, Robo4, Rrh,
Rspo3, Sack1b, Sall1, Sall3, Sash1, Scgn, Scn10a, Scyl2, Sdr42e1, Sebox, Selp, Sema3c, Sema3d, Sema6a, Sema6c, Slc16a8, Slc22a3, Slc25a21, Slc2a4, Slc4a4, SLCO1B3, Sntg2, Snx24, Sox4, Sp8,
St6galnac3, Stxbp3, Syk, Syt10, Syt6, Tab1, Tbx2, Tbx21, Tbx6, Tgfbr1, Th, Tjp1, Tle2, Tmem168, Tmem229a, Tmem40, Tmod3, Tnfaip8, TP53BP2, Trdn, Trem2, Trh, Trp53inp1, Tspan15, Tspan32,
Tspan4, Tssk4, Txnrd3, Uba7, Ube2e3, Vamp7, Vasp, Vipr2, Vsig2, Vwa1, Wdhd1, Wiz, Wnt3, Xrcc3, Yes1, Zbtb40, Zbtb7c, Zdhhc18, Zfp407, Zfp488, Zfp516, Zfp82, Zkscan5, ZNF688, ZNF799,
Zscan12

Down-regulated or lower (300):
Actr3, Pttg1, Phyhip, Sumo1, Gabbr2, Sri, Chid1, Mycbp2, Mcam, Map4k2, Omg, Klc2, Sfn, Pex5l, Usp9x, Idh3b, Rnf112, Rab6b, Mrfap1, Uhmk1, Cnr1, Syt2, Bend6, Mfsd6, Pdcl3,
Ddx39a, Bin1, Npdc1, Stoml2, Gng11, Ecel1, Ran, Kif5c, Tubb2a, Hsph1, Ccdc136, G3bp2, Mib2, Uchl1, Gsk3b, Kndc1, Ogfod1, Pafah1b1, Wnt9a, Maea, Slit2, Ssr1, Rad21, Cox7a2l, Alcam,
Tomm34, Gabarap, Rab9b, Rps16, Smap2, Tppp3, Cpeb2, Apbb1ip, Rps24, Rpl27a, Adgrl3, Ece2, Tcea2, Cd99l2, Atg4b, Acta1, Sst, Agpat4, Oprl1, Dop1b, Nudt11, Psmb1, Eps8l1, Msl1, H2az1,
Ephb2, Syngr3, Ina, Ssbp3, Nap1l2, Isca1, Flnb, Rnf130, Nckap1, Atmin, Armc9, Endod1, Nmnat2, Ubr4, Gas1, Mcrip2, Rpl6, Kcnab1, Hspd1, Snx3, Ddx39b, Bcap31, Pgm2l1, Frmd5, Tprg1l,
Aff3, Abca3, Atp13a2, Hdlbp, Csrp1, Ndufa12, Agrn, Cmtm4, Tmeff1, Ids, Lonp2, Atp8a2, Cacna2d3, Chl1, Rragb, Herc2, Spryd3, Timm8b, Scn4b, Adam23, Fzr1, Tagln3, Chga, Cer1, Prepl,
B4galt3, Rph3a, Resp18, Ndufa2, Vdac3, Sucla2, Anln, Rpl8, Tmx2, Slc6a15, Tro, Rps23, ZNF483, Eml2, Lmtk3, Hmx3, Nefl, Zdhhc20, Fam135b, Hspbp1, Magee1, Ndufs8, Atp5if1, Atp6v1d, Dvl1,
Ttyh2, Npas1, Ankrd13d, Mus81, Htr2c, Etfa, Kazn, Klf7, Sdf2, Gnas, Edf1, Enpp5, Ncaph2, Kifc2, Acsl1, P4hb, Ubfd1, Abhd14b, Rpl19, Hspa4l, Rps8, Ltn1, Tm2d3, Donson, Rbms3,
Rp9, Vti1b, Pglyrp1, Dip2a, Itfg1, Usp14, FAM127C, Cabp7, Rps7, Htr1b, Kidins220, Flot2, Plscr3, Smarca2, Mpp1, Dusp26, Alg2, Adgrl2, Ndufa6, Megf8, Six3, Ankrd24, Sema4f, Acsl3, Mrps31,
Sult4a1, Gps1, Pink1, Slc30a9, Gmfb, Arhgef15, Mrps15, Trim32, Rab24, Abca2, Nop56, Akr7a5, Adam15, Nsg1, Esd, Ola1, Slc35h1, Hspb7, St8sia3, Aurka, Ephb6, Rpl10, Pcsk1n, ZNF358, Gas6,
Rps11, Hdac3, Nova1, Sncb, Slc25a11, Usp33, Rps6, Mrpl35, Ranbp1, Sgk1, Apbb1, Tcf25, Tnfrsf21, Pnkd, Psmc2, Otx2, Med12l, Nol12, Vat1l, Arrdc3, Klhdc10, Gnpat, Ephb1, Rpl26, Stmn3,
Nae1, Chrna4, Sgtb, Eif4g3, Epha8, Cdh7, Tor1aip2, Fbxo10, Ndufv2, Zdbf2, Mpnd, Hpca, Hdac8, Snap47, Skp1, Rpl37a, Picalm, Eef2, Stim1, LOC100129361, Nipa1, Specc1, Mapk9, Suclg1, Ptprcap,
Dbnl, Psma6, Dync1li2, Lag3, Cops6, Slc72a1, Grin3a, Ptpn5, Guk1, Trim3, Sin3b, Hoxd9, Stmn4, E2f6, Sez6l2, Tspan6, RPS4Y1, Ndufb8, Mapk8ip1, Reep5, Stx16, Gpr37, Gng3, Spock1, Hgsnat
